proteoglycan metabolic process
Bos taurus, Gene Ontology annotations

The chemical reactions and pathways involving proteoglycans, any glycoprotein in which the carbohydrate units are glycosaminoglycans.

Identifier: GO:0006029
Synonyms: proteoglycan metabolism
Parent terms: is a glycoprotein metabolic process
Child terms with annotated genes: proteoglycan biosynthetic process (41); proteoglycan catabolic process (19); heparan sulfate proteoglycan metabolic process (32); heparin proteoglycan metabolic process (9); keratan sulfate proteoglycan metabolic process (3); chondroitin sulfate proteoglycan metabolic process (24); dermatan sulfate proteoglycan metabolic process (8)
Aspect: biological process
Evidence codes: IEA electronic annotation

Genes annotated directly (2):
- ADAMTS12 (ADAM metallopeptidase with thrombospondin type 1 motif 12): involved in, IEA
- F6QK68: involved in, IEA

Further genes annotated to more specific terms (62):
GLB1, HPSE, HEXA, NAGLU, CHSY3, EXTL1, CHST3, CHST13, HYAL4, ADAMTS20, XYLT2, B4GALT4, CHST8, ADAMTS4, UST, HS3ST4, CHST9, IDUA, EXT1, CHST12, HS3ST1, CHPF, HS3ST3B1, CHSY1, HS2ST1,
CSGALNACT1, SULF1, GNS, GALNS, DSEL, IDS, XYLT1, EXTL3, CHST11, GLCE, SGSH, HS3ST3A1, SLC35D1, PXYLP1, EXT2, UGDH, DSE, GPC1, IGF1, NDST2, NDST3, HS6ST3, B3GALT6, B3GAT1, B3GAT3,
NDST4, NDST1, CHPF2, LOC101904377, SULF2, SLC10A7, B3GNT7, CHST7, ANGPT1, HGSNAT, CSGALNACT2, HYAL1
